capillary endothelium, large intestine
Homo sapiens, Human Reference Atlas ASCT+B tables

Located in: lamina propria; muscularis mucosa; submucosa
Organ: large intestine
References: PMID:2618659; https://doi.org/10.1111/j.1440-1827.1989.tb02421.x; PMID:12969318; https://doi.org/10.1034/j.1600-065x.2003.00072.x

Gene markers (3):
- CD34 (CD34 molecule)
- CD36 (CD36 molecule (CD36 blood group))
- PECAM1 (platelet and endothelial cell adhesion molecule 1)

Protein markers (3):
CD34, CD36, PECAM1
